Organism: Mus musculus
Source: Rat Genome Database disease ontology annotations
Evidence codes: IAGP association of genotype and phenotype; IMP mutant phenotype; ISO sequence orthology

Genes annotated directly (25):
- Ccar2 (cell cycle activator and apoptosis regulator 2): ISO from CTD PMID:24252177
- Erbb2 (erb-b2 receptor tyrosine kinase 2): ISO PMID:9030624
- Erbb3 (erb-b2 receptor tyrosine kinase 3): ISO PMID:9030624
- Fcgr3 (Fc receptor, IgG, low affinity III): ISO PMID:1533683
- Il18 (interleukin 18): ISO PMID:11494369
- Mag (myelin-associated glycoprotein): ISO PMID:12730963
- Nefh (neurofilament, heavy polypeptide): ISO PMID:10646539
- Nefl (neurofilament, light polypeptide): ISO PMID:10646539
- Nefm (neurofilament, medium polypeptide): ISO PMID:10646539
- Nf1 (neurofibromin 1): ISO PMID:8847098
- Nmnat1 (nicotinamide nucleotide adenylyltransferase 1): ISO from CTD PMID:27822499
- Npy1r (neuropeptide Y receptor Y1): ISO PMID:10320723
- Pgf (placental growth factor): IMP PMID:21264946
- Pla2g4a (phospholipase A2, group IVA (cytosolic, calcium-dependent)): IMP PMID:18718965; ISO PMID:14664823
- Pla2g6 (phospholipase A2, group VI): IMP PMID:18718965
- Rxra (retinoid X receptor alpha): ISO PMID:16782282
- Sirt1 (sirtuin 1): ISO from CTD PMID:24252177
- Srsf3 (serine and arginine-rich splicing factor 3): ISO PMID:8568916
- Tgfb1 (transforming growth factor, beta 1): ISO PMID:14997937
- Tgfb2 (transforming growth factor, beta 2): ISO PMID:14997937
- Timp2 (tissue inhibitor of metalloproteinase 2): ISO PMID:16683235
- Timp3 (tissue inhibitor of metalloproteinase 3): ISO PMID:16683235
- Tlr2 (toll-like receptor 2): IAGP PMID:18003835
- Tlr4 (toll-like receptor 4): IAGP PMID:18003835
- Ube4b (ubiquitination factor E4B): ISO from CTD PMID:27822499

Disease: Wallerian Degeneration
Degeneration of distal aspects of a nerve axon following injury to the cell body or proximal portion of the axon. The process is characterized by fragmentation of the axon and its MYELIN SHEATH.
Identifier: DOID:9002498
Parent terms: is a Nerve Degeneration
